# SUPT6H (SPT6 homolog, histone chaperone and transcription elongation factor) (part 1 of 3)

Organism: Homo sapiens
Source: GTRD 20.06
Method: at least one ChIP-seq meta-cluster of the factor in the promoter, -1000 to +100 bp from the transcription start site

Bound genes (6915):
7SK, A2M-AS1, AAAS, AACS, AADAT, AAGAB, AAK1, AARS2, AARSD1, AASDH, AATF, ABCA11P, ABCA17P, ABCA3, ABCA7, ABCB10, ABCB6, ABCB7, ABCB8, ABCB9, ABCC10, ABCC3, ABCC5, ABCD3, ABCD4,
ABCF1, ABCF3, ABHD1, ABHD12, ABHD12B, ABHD14A, ABHD14A-ACY1, ABHD16A, ABHD17A, ABHD3, ABHD8, ABI1, ABITRAM, ABLIM1, ABR, ABRACL, ABRAXAS2, ABTB1, AC002310.2, AC002470.1, AC003092.1, AC003102.1, AC004156.1, AC004471.1, AC004542.1,
AC004771.2, AC004771.3, AC004803.1, AC004839.2, AC005014.2, AC005277.1, AC005332.1, AC005332.4, AC005339.1, AC005342.1, AC005523.1, AC005606.2, AC005614.1, AC005674.2, AC005696.1, AC005786.2, AC005789.1, AC005828.3, AC005840.2, AC005841.1, AC005944.1, AC005972.1, AC005972.3, AC006157.1, AC006435.1,
AC006483.2, AC006504.7, AC006547.2, AC007038.2, AC007250.1, AC007283.1, AC007375.3, AC007527.2, AC007686.3, AC007950.2, AC008115.1, AC008438.2, AC008572.1, AC008622.2, AC008686.1, AC008735.1, AC008735.2, AC008738.3, AC008764.6, AC008897.2, AC008937.1, AC009065.7, AC009120.2, AC009133.2, AC009163.7,
AC009309.1, AC009403.2, AC009509.2, AC009511.1, AC009630.3, AC009720.1, AC009961.1, AC010326.3, AC010327.5, AC010333.3, AC010542.2, AC010735.2, AC010761.1, AC010761.4, AC010761.6, AC010907.2, AC010997.5, AC011481.1, AC011495.3, AC011498.1, AC011601.1, AC012313.7, AC012313.9, AC012531.1, AC012557.1,
AC012615.1, AC012615.2, AC012676.3, AC013394.1, AC015726.2, AC015795.1, AC015802.4, AC015813.1, AC015813.4, AC015849.2, AC015912.1, AC015912.3, AC016027.1, AC016257.1, AC016588.1, AC016738.1, AC016773.1, AC017083.1, AC017100.1, AC018557.1, AC018690.1, AC018761.2, AC019103.1, AC019131.1, AC020659.2,
AC020915.1, AC020922.4, AC020978.5, AC021016.3, AC021549.1, AC022098.4, AC022167.1, AC022364.1, AC022509.3, AC022596.2, AC022613.2, AC023509.3, AC024060.1, AC024267.6, AC024575.1, AC024651.2, AC025165.5, AC025287.2, AC027031.2, AC027307.1, AC032011.1, AC034198.2, AC040904.1, AC040914.1, AC040977.1,
AC044839.3, AC044849.1, AC048341.2, AC064801.1, AC067930.1, AC068205.2, AC068724.1, AC069287.2, AC073046.1, AC073263.2, AC073508.3, AC073896.5, AC073957.1, AC074044.1, AC078846.1, AC079305.1, AC079305.3, AC083843.2, AC083880.1, AC084018.2, AC084211.1, AC084346.1, AC087276.1, AC087289.2, AC087392.5,
AC087521.3, AC087741.1, AC087752.3, AC090023.2, AC090527.3, AC090607.4, AC091045.1, AC091152.2, AC091153.2, AC091153.4, AC091180.3, AC091271.1, AC092265.1, AC093152.1, AC093503.2, AC093512.1, AC097534.1, AC099508.1, AC100778.3, AC100835.1, AC103724.3, AC103952.1, AC104123.1, AC104984.2, AC106028.2,
AC107308.1, AC108134.2, AC108673.3, AC109460.4, AC110285.5, AC110769.2, AC112907.1, AC114341.1, AC114956.1, AC114956.3, AC115618.1, AC116913.1, AC117394.2, AC117500.3, AC118755.2, AC120024.1, AC121757.1, AC121761.2, AC124283.1, AC125494.1, AC125611.3, AC126696.1, AC127024.4, AC130343.2, AC130371.2,
AC130456.5, AC132872.1, AC133550.2, AC133552.5, AC134043.2, AC134349.1, AC134682.1, AC134772.1, AC135048.3, AC135050.5, AC135178.4, AC136475.2, AC137590.2, AC137630.3, AC137932.3, AC138028.3, AC138028.4, AC138207.4, AC139149.1, AC142472.1, AC145207.2, AC145207.6, AC145285.3, AC231533.1, AC233992.1,
AC233992.3, AC234772.2, AC242426.2, AC242426.3, AC243585.2, AC243829.1, AC243829.2, AC245014.3, AC254629.1, ACACA, ACAD9, ACADM, ACAP1, ACAP3, ACAT1, ACAT2, ACBD3, ACBD4, ACBD5, ACIN1, ACO2, ACOT13, ACOT9, ACOX1, ACP1,
ACSL5, ACTB, ACTG1, ACTG1P14, ACTMAP, ACTN1, ACTN1-DT, ACTN4, ACTR1B, ACTR3, ACVR2B-AS1, ACY3, ACYP1, ACYP2, AD000671.3, ADAM11, ADAM15, ADAM17, ADAM32, ADAMTS14, ADAMTS17, ADAMTSL5, ADAP1, ADAR, ADARB1,
ADAT1, ADCY10P1, ADCY3, ADCY7, ADD1, ADGRE2, ADGRF3, ADGRG1, ADGRG6, ADGRL1, ADGRL1-AS1, ADHFE1, ADIPOR1, ADIPOR2, ADISSP, ADM, ADNP, ADORA2A, ADPRHL1, ADPRS, ADRM1, ADSS1, AEN, AF111167.1, AF213884.3,
AFF4, AFF4-DT, AFG1L, AFG3L1P, AFTPH, AGA, AGAP2-AS1, AGAP3, AGBL5, AGER, AGGF1, AGK, AGK-DT, AGO2, AGO3, AGPAT3, AGPAT5, AHCTF1, AHCY, AHCYL1, AHCYL2, AHNAK, AHSA2P, AIDA, AIP,
AIRIM, AJUBA, AK4, AK7, AKAP1, AKAP10, AKAP11, AKAP8, AKAP8L, AKIP1, AKIRIN1, AKNAD1, AKR1A1, AKR1B1, AKR1D1, AKT1, AKT1S1, AKT2, AL008635.1, AL008721.2, AL020996.1, AL021878.2, AL022328.1, AL022328.3, AL023803.3,
AL023806.1, AL031432.3, AL031705.1, AL031775.1, AL031848.1, AL033543.1, AL034428.1, AL035458.2, AL035701.1, AL049597.2, AL049780.2, AL049796.1, AL049840.3, AL049840.5, AL078587.1, AL080276.2, AL109811.4, AL117332.1, AL118558.3, AL121829.2, AL121906.1, AL133215.1, AL133346.1, AL133520.1, AL133551.1,
AL135905.1, AL136301.1, AL136982.7, AL137798.1, AL138762.1, AL138831.1, AL138963.4, AL139099.1, AL139099.4, AL139286.2, AL139288.1, AL139317.3, AL139384.2, AL139424.1, AL158151.3, AL158211.3, AL158834.2, AL160291.1, AL160313.1, AL160408.2, AL161431.1, AL161640.1, AL161756.1, AL161937.1, AL162171.1,
AL162258.2, AL353771.1, AL353801.3, AL353803.4, AL354707.1, AL355001.2, AL355112.1, AL355802.3, AL356299.2, AL356859.1, AL356966.1, AL357078.1, AL357127.1, AL357314.1, AL359258.2, AL359636.1, AL359710.1, AL359878.1, AL360091.2, AL360270.3, AL365205.3, AL365295.1, AL365356.4, AL390195.2, AL391095.3,
AL391834.2, AL392046.1, AL392172.1, AL451069.2, AL512288.1, AL513218.1, AL583722.2, AL590714.1, AL590723.1, AL591845.1, AL592166.1, AL592211.1, AL596094.1, AL596247.1, AL645608.1, AL645939.4, AL645941.1, AL691403.2, AL731571.1, AL732292.2, AL732314.6, AL807752.3, ALAD, ALCAM, ALDH1A2,
ALDH3A2, ALDH3B1, ALDH7A1, ALDOA, ALDOC, ALG1, ALG10, ALG10B, ALG12, ALG13, ALG3, ALG8, ALKBH3-AS1, ALKBH5, ALKBH8, ALMS1, ALOX12, ALOX12B, ALYREF, AMACR, AMBRA1, AMD1, AMDHD1, AMDHD2, AMIGO3,
AMPD3, AMT, AMZ2, AMZ2P1, ANAPC1, ANAPC10, ANAPC11, ANAPC13, ANAPC15, ANAPC16, ANAPC2, ANAPC5, ANG, ANGEL1, ANGEL2, ANK2, ANKFY1, ANKHD1, ANKHD1-DT, ANKHD1-EIF4EBP3, ANKIB1, ANKLE1, ANKLE2, ANKMY1, ANKMY2,
ANKRD10, ANKRD11, ANKRD12, ANKRD13A, ANKRD13C, ANKRD13C-DT, ANKRD13D, ANKRD17, ANKRD17-DT, ANKRD19P, ANKRD23, ANKRD34A, ANKRD36, ANKRD37, ANKRD63, ANKRD9, ANLN, ANO1, ANP32A, ANP32B, ANP32E, ANTKMT, ANXA2, ANXA4, ANXA5,
AOPEP, AOX1, AP000347.2, AP000692.2, AP000769.2, AP000781.1, AP000892.1, AP001160.3, AP001178.1, AP001266.1, AP001267.1, AP001267.2, AP001412.1, AP001437.1, AP002433.1, AP002807.1, AP003555.1, AP005137.2, AP005264.1, AP005329.3, AP006287.2, AP1AR, AP1B1, AP1M2, AP3M2,
AP4E1, AP4M1, AP4S1, AP5Z1, APBA3, APBB2, APEH, APEX1, APOBEC3G, APOL2, APOLD1, APP, APP-DT, APPBP2, APPL2, APTR, APTX, AQP11, AQR, ARAF, ARAP1, ARAP3, ARB2A, ARCN1, ARF1,
ARF4, ARF6, ARFGAP1, ARFGAP2, ARGLU1, ARHGAP12, ARHGAP21, ARHGAP29, ARHGAP29-AS1, ARHGAP4, ARHGAP42, ARHGAP44, ARHGAP45, ARHGDIA, ARHGEF1, ARHGEF12, ARHGEF16, ARHGEF17, ARHGEF19, ARHGEF2, ARHGEF2-AS2, ARHGEF3, ARHGEF37, ARHGEF39, ARHGEF4,
ARHGEF4-AS1, ARHGEF7, ARID1A, ARID1B, ARID3A, ARIH1, ARIH2OS, ARL1, ARL14EP, ARL4A, ARL6IP1, ARL6IP4, ARL6IP6, ARL8B, ARMC6, ARMC7, ARMCX5, ARMCX5-GPRASP2, ARMH3, ARPC1A, ARPC1B, ARPC4, ARPC4-TTLL3, ARPC5L, ARRDC1,
ARRDC2, ARRDC3, ARRDC3-AS1, ARRDC4, ARSA, ARSD, ARTN, ARVCF, ASAH1, ASAP1, ASB1, ASB16-AS1, ASCC1, ASCC3, ASH1L, ASH2L, ASIC1, ASNS, ASPSCR1, ASS1, ASXL1, ASXL2, ATAD2, ATAD2B, ATAD3A,
ATAD3B, ATAT1, ATE1, ATF5, ATF6B, ATF7, ATF7-NPFF, ATG16L2, ATG3, ATG4C, ATG4D, ATIC, ATL2, ATMIN, ATN1, ATP13A1, ATP13A2, ATP13A3, ATP13A4, ATP2A1, ATP2A2, ATP2A3, ATP2B1, ATP2B4, ATP2C1,
ATP5F1A, ATP5F1B, ATP5F1D, ATP5F1E, ATP5IF1, ATP5MC1, ATP5MC3, ATP5ME, ATP5MG, ATP5MJ, ATP5PB, ATP5PF, ATP5PO, ATP6V0A1, ATP6V0A2, ATP6V0B, ATP6V0C, ATP6V0E2, ATP6V1A, ATP6V1B2, ATP6V1C1, ATP6V1C2, ATP6V1FP2, ATP6V1G1, ATP6V1H,
ATP8B2, ATP9B, ATPAF1, ATPSCKMT, ATR, ATRAID, ATRN, ATXN2L, ATXN7L3, AUH, AUP1, AURKAIP1, AURKB, AVEN, AVPI1, AXIN2, AZI2, AZIN1, B2M, B3GALNT1, B3GALT4, B3GALT9, B3GAT3, B3GLCT, B4GALNT4,
B4GALT2, B4GALT3, B4GALT6, B4GALT7, B4GAT1, B4GAT1-DT, B9D1, B9D2, BABAM1, BACC1, BACE2, BAG2, BAG6, BAIAP2, BAIAP2L1, BAIAP3, BANF1, BANP, BARD1, BATF2, BATF3, BAZ1A-AS1, BAZ2A, BBC3, BBOF1,
BBS12, BBS4, BBS7, BBS7-DT, BBS9, BCAP29, BCAR1, BCAR3, BCAS3, BCCIP, BCDIN3D, BCDIN3D-AS1, BCL2, BCL2L1, BCL2L12, BCL3, BCL7B, BCL9L, BCO2, BCOR, BCRP2, BCS1L, BDH1, BECN1, BEGAIN,
BEND3, BEND6, BET1L, BEX3, BICD1, BICD2, BICDL1, BIN1, BIRC2, BIRC5, BIVM, BKGD, BLCAP, BLMH, BLOC1S2, BLOC1S3, BLOC1S6, BLTP1, BMAL2, BMI1, BMP2K, BMP8B, BMPR1A, BMS1P17, BMS1P4,
BMS1P4-AGAP5, BNIP1, BNIP3L, BOD1L1, BOLA1, BOLA2B, BOP1, BORCS7, BORCS8, BPGM, BPHL, BPTF, BRAT1, BRCA1, BRCA2, BRCC3P1, BRD10, BRD2, BRD3, BRD9, BRF2, BRI3, BRICD5, BRIP1, BRIX1,
BRK1, BRME1, BRMS1L, BROX, BRPF1, BRPF3, BRWD3, BSCL2, BTAF1, BTBD19, BTG1, BTK, BTRC, BUB3, BUD13, BUD31, BX284668.6, BX322234.2, BX323046.1, BZW1, C10orf88, C10orf90, C10orf95-AS1, C11orf24, C11orf58,
C11orf68, C11orf91, C12orf57, C14orf119, C15orf61, C15orf62, C16orf46, C16orf95, C16orf95-DT, C17orf58, C17orf67, C17orf75, C18orf32, C19orf12, C19orf33, C19orf47, C19orf48P, C19orf53, C1orf105, C1orf174, C1orf198, C1orf220, C1orf226, C1orf52, C1orf53,
C1orf74, C1QBP, C1QTNF1, C1QTNF6, C1RL, C20orf144, C21orf91, C2CD5, C2orf42, C2orf92, C3orf38, C3orf52, C4orf36, C5AR1, C5orf24, C5orf34, C5orf63, C6orf120, C6orf136, C6orf141, C6orf47, C6orf52, C6orf62, C8G, C8orf58,
C8orf76, C8orf82, C9, C9orf43, C9orf78, CA13, CA2, CA5BP1, CAAP1, CAB39, CABIN1, CACNA2D4, CACNB3, CACTIN, CACYBP, CAGE1, CALCOCO1, CALCOCO2, CALD1, CALHM2, CALM1, CALM2, CALR, CAMK2D, CAMK2N2,
CAMK4, CAMKMT, CAMLG, CAMSAP1, CAMSAP2, CAMTA2, CAND1, CANX, CAP1, CAPN12, CAPN2, CAPRIN1, CAPS2, CAPZA1, CAPZB, CARF, CARM1, CARMIL1, CARMIL2, CARNS1, CARS1, CARS2, CASKIN2, CASP2, CASP6,
CASP7, CASP8, CASP9, CATSPERD, CATSPERQ, CAV2-DT, CBFA2T2, CBLL1, CBLL1-AS1, CBLN3, CBX1, CBX2, CBX3, CBX3P2, CBX4, CBX5, CC2D1A, CCAR2, CCBE1, CCDC102A, CCDC106, CCDC117, CCDC124, CCDC137, CCDC138,
CCDC148, CCDC150, CCDC157, CCDC159, CCDC163, CCDC171, CCDC18, CCDC183, CCDC192, CCDC24, CCDC30, CCDC38, CCDC40, CCDC47, CCDC51, CCDC59, CCDC61, CCDC63, CCDC66, CCDC77, CCDC82, CCDC83, CCDC85C, CCDC86, CCDC88B,
CCDC88C, CCDC9, CCDC90B, CCDC91, CCDC92B, CCDC9B, CCND1, CCNDBP1, CCNE1, CCNE2, CCNG1, CCNG2, CCNI, CCNJL, CCNL1, CCNO-DT, CCNP, CCNT1, CCNT2, CCS, CCT2, CCT3, CCT4, CCT5, CCT6A,
CCT6B, CCT7, CCT8, CCZ1P1, CD109, CD151, CD22, CD24P5, CD2BP2, CD300LG, CD320, CD55, CD68, CD8A, CD99P1, CDC123, CDC16, CDC20, CDC20-DT, CDC26, CDC27, CDC37, CDC40, CDC42BPA, CDC42BPB,
CDC42EP1, CDC42EP2, CDC42EP4, CDC42SE1, CDC6, CDC7, CDCA3, CDCA4, CDCA7, CDCA7L, CDH13-AS2, CDH24, CDHR2, CDIP1, CDK1, CDK10, CDK11A, CDK11B, CDK12, CDK13, CDK16, CDK20, CDK3, CDK4, CDK5R1,
CDK5RAP1, CDK5RAP2, CDK5RAP3, CDK8, CDKAL1, CDKL3, CDKL4, CDNF, CDR2, CDR2-DT, CDS1, CDS2, CDT1, CDYL, CDYL-AS1, CEACAM1, CEBPA-DT, CEBPG, CEBPZ, CEBPZOS, CELF1, CELSR3, CEMP1, CENATAC, CEND1,
CENPA, CENPBD1P, CENPE, CENPN, CENPQ, CENPS, CENPS-CORT, CENPT, CEP104, CEP120, CEP152, CEP164, CEP170, CEP170B, CEP192, CEP290, CEP44, CEP57, CEP57L1, CEP63, CEP83, CEP83-DT, CEP95, CEP97, CEPT1,
CERCAM, CERK, CES3, CETN3, CFAP141, CFAP161, CFAP20, CFAP206, CFAP210, CFAP221, CFAP251, CFAP410, CFAP418, CFAP45, CFAP52, CFAP57, CFAP61, CFAP68, CFAP99, CFB, CFDP1, CFL1, CFL1P1, CFLAR, CFLAR-AS1,
CGGBP1, CGREF1, CHAC2, CHAF1B, CHAMP1, CHCHD10, CHCHD3, CHCHD4, CHCHD5, CHCHD6, CHD1, CHD2, CHD4, CHD8, CHD9, CHEK1, CHEK2, CHERP, CHID1, CHKA, CHKB, CHKB-CPT1B, CHKB-DT, CHLSN, CHMP1B,
CHMP3, CHMP3-AS1, CHMP4A, CHMP7, CHORDC1, CHPF, CHRNA7, CHST2, CHSY1, CHTF18, CHTF8, CHUK, CIAO1, CIAO3, CIBAR1, CIC, CIMIP2C, CIPC, CIRBP, CIRBP-AS1, CISD1, CISD2, CISD3, CITED2, CIZ1,
CKS1B, CKS2, CLASP1, CLASP2, CLASRP, CLBA1, CLCN2, CLCN3, CLCN7, CLDN14-AS1, CLDN2, CLDN7, CLDND1, CLDND2, CLEC4OP, CLIC1, CLIC3, CLINT1, CLIP1, CLIP4, CLK1, CLK2, CLK3, CLN3, CLN5,
CLN6, CLN8, CLN8-AS1, CLOCK, CLPB, CLPP, CLPTM1, CLPX, CLTB, CLTC, CLU, CLUH, CLUHP3, CMC2, CMPK2, CMTR2, CNBP, CNDP2, CNEP1R1, CNGA1, CNIH1, CNIH2, CNN2, CNN3, CNNM3,
CNOT1, CNOT10, CNOT12, CNOT3, CNOT4, CNOT6, CNOT8, CNP, CNPPD1, CNPY4, CNST, CNTROB, COA4, COA5, COA6, COA7, COASY, COBLL1, COG1, COG2, COG4, COG5, COG8, COIL, COL16A1,
COL22A1, COL8A2, COL9A2, COLGALT1, COMMD1, COMMD10, COMMD2, COP1, COPB1, COPS2, COPS3, COPS4, COPS7B, COPS8, COPS9, COQ10B, COQ4, COQ5, COQ6, COQ7, COQ7-DT, COQ9, CORO1A, CORO1C, CORO6,
CORO7, CORO7-PAM16, COSMOC, COX10, COX10-DT, COX11, COX15, COX16, COX17, COX18, COX20, COX4I1, COX6B1, COX6C, COX7A1, COX7A2, COX7C, COX8A, COX8C, CPAP, CPB2-AS1, CPEB2, CPEB2-DT, CPEB3, CPNE1,
CPNE3, CPNE7, CPOX, CPSF1, CPSF3, CPSF7, CPT1B, CPT1C, CPVL, CRABP2, CRACDL, CRACR2A, CRACR2B, CRAMP1, CRAT, CREB1, CREB3L2, CREBBP, CREBRF, CREBZF, CRELD1, CRELD2, CREM, CRIP1, CRIPT,
CRISPLD2, CRK, CRLF1, CRLF3, CRNKL1, CROCC, CROCCP2, CRPPA, CRTC2, CRTC3, CRY1, CRY2, CRYBG1, CRYBG2, CRYZ, CS, CSAD, CSE1L-DT, CSGALNACT2, CSK, CSNK1A1, CSNK1D, CSNK1E, CSNK2A1, CSNK2A2,
CSNK2B, CTBP1, CTBP1-DT, CTBP2, CTDNEP1, CTDSP1, CTDSPL, CTF1, CTHRC1, CTNNA1, CTNNA1-AS1, CTNNBIP1, CTPS1, CTR9, CTRL, CTSO, CTTN, CTTNBP2NL, CTU1, CTU2, CTXN1, CUEDC1, CUL4A, CUL7, CUL9,
CUTC, CUX1, CWC15, CWC27, CXADR, CYB561, CYB561A3, CYB561D1, CYB5B, CYB5D2, CYB5R2, CYBC1, CYC1, CYLD, CYP27B1, CYP46A1, CYP4F36P, CYP51A1, CYP51A1-AS1, CYREN, CYRIB, CYSRT1, CYSTM1, CYTH1, CYTH2,
CZIB, CZIB-DT, D2HGDH, DAAM1, DAB2, DAGLB, DALRD3, DANCR, DAPK2, DAPK3, DARS1-AS1, DAZAP1, DAZAP2, DBIL5P, DBNDD1, DBP, DBT, DCAF12, DCAF13, DCAF17, DCAF6, DCAF7, DCAKD, DCBLD2, DCDC1,
DCK, DCLK1, DCLRE1C, DCPH1, DCTD, DCTN4, DCTN6, DCTPP1, DDAH2, DDB1, DDB2, DDHD1, DDHD1-DT, DDI2, DDOST, DDR1, DDX17, DDX18, DDX19B, DDX23, DDX24, DDX28, DDX39B, DDX39B-AS1, DDX3X,
DDX3Y, DDX42, DDX49, DDX5, DDX50, DDX54, DDX55, DDX56, DDX6, DEAF1, DECR1, DECR2, DEDD2, DELE1, DENND10, DENND2B, DENND2D, DENND3, DENND3-AS1, DENND4C, DENND6B, DEPDC1B, DEPDC5, DERL1, DERL2,
DESI1, DET1, DFFA, DFFB, DGAT1, DGAT2, DGAT2-DT, DGCR8, DGKA, DGKE, DGKG, DGKH, DGKQ, DGKZ, DGLUCY, DGUOK, DHDDS, DHFR, DHRS1, DHRS11, DHRS13, DHRS4-AS1, DHRS4L2, DHRS7, DHTKD1,
DHX16, DHX29, DHX30, DHX32, DHX35, DHX40, DHX58, DHX8, DIABLO, DIAPH1, DIAPH1-AS1, DIAPH2, DIAPH3, DIDO1, DIP2A, DIS3L, DISP3, DIXDC1, DKK1, DLAT, DLD, DLG3, DLGAP1-AS6, DLGAP5, DLST,
DLX4, DMAC2, DMAP1, DMKN, DMPK, DMXL1, DNAAF1, DNAAF11, DNAAF3, DNAAF5, DNAI4, DNAI7, DNAJA1, DNAJA2, DNAJA3, DNAJA4, DNAJA4-DT, DNAJB1, DNAJB12, DNAJB14, DNAJB4, DNAJB5, DNAJB5-DT, DNAJB6, DNAJC14,
DNAJC17, DNAJC21, DNAJC24, DNAJC25, DNAJC25-GNG10, DNAJC4, DNAJC5, DNAJC6, DNAJC9-AS1, DNASE1, DNASE1L2, DND1, DNLZ, DNM1L, DNM2, DNMT1, DNPEP, DNPEP-AS1, DNPH1, DOCK9, DOK1, DOK3, DOK7, DOLPP1, DONSON,
DOT1L, DPCD, DPF2, DPH2, DPH5, DPH5-DT, DPH6, DPH7, DPM2, DPP3, DPP7, DPP8, DPP9, DPY19L2P3, DPY19L3, DPY19L3-DT, DPY19L4, DPY30, DPYSL2, DRAM1, DRAM2, DRAP1, DRAXIN, DRC3, DRC4,
DRC5, DRC8, DRC9, DRD1, DRG1, DRG2, DSC2, DSG2, DSN1, DST, DSTNP3, DSTYK, DTD1, DTD2, DTL, DTNBP1, DTWD2, DTX3, DTX4, DTYMK, DUOX1, DUOXA1, DUS1L, DUS2, DUS3L,
DUSP10, DUSP11, DUSP14, DUSP18, DUSP2, DUSP22, DUSP28, DUSP3, DUSP5, DUSP8, DUXAP10, DUXAP8, DVL2, DXO, DYNC1I2, DYNC1LI2-DT, DYNC2I1, DYNC2I2, DYNLL1, DYNLL2-DT, DYNLT2B, DYRK1A, DYRK3, E2F3, E2F5,
E2F6, E4F1, EAPP, EBAG9, EBF2, EBLN3P, EBNA1BP2, ECD, ECE2, ECHDC2, ECI1, ECPAS, ECSIT, ECT2, EDC3, EDC4, EDN1, EEA1, EEF1A1, EEF1A1P23, EEF1A2, EEF1AKMT3, EEF1D, EEF1G, EEF2,
EEPD1, EFCAB12, EFCAB14, EFHC1, EFNA1, EFNA3, EFNA4, EFNA4-EFNA3, EGFL8, EHBP1-AS1, EHBP1L1, EHD1, EHD2, EHMT1, EID1, EID2, EID3, EIF1, EIF1AD, EIF1B, EIF2A, EIF2AK3, EIF2AK3-DT, EIF2B1, EIF2B4,
EIF2S3, EIF3B, EIF3D, EIF3E, EIF3F, EIF3H, EIF3J, EIF3J-DT, EIF4A1, EIF4EBP3, EIF4ENIF1, EIF4G1, EIF4G2, EIF4G3, EIF4H, EIF5, EIF5A, ELAC1, ELAC2, ELF1, ELK1, ELK4, ELL, ELMO3, ELMOD2,
ELMOD3, ELOB, ELOF1, ELOVL1, ELOVL5, ELP1, ELP5, ELP6, EMC1, EMC10, EMC2, EMC4, EMC6, EMC7, EMC8, EMC9, EMD, EME1, EME2, EMG1, EMG1-1, EMILIN2, EML3, EML6, EMP2,
ENDOV, ENGASE, ENKUR, ENO1, ENO1-AS1, ENO3, ENO4, ENOSF1, ENOX2, ENPP3, ENSG00000004866, ENSG00000063587, ENSG00000105793, ENSG00000115239, ENSG00000116957, ENSG00000124593, ENSG00000137843, ENSG00000139323, ENSG00000140650, ENSG00000142539, ENSG00000144455, ENSG00000145979, ENSG00000148362, ENSG00000151327, ENSG00000151611,
ENSG00000156273, ENSG00000158169, ENSG00000158747, ENSG00000159216, ENSG00000164053, ENSG00000166272, ENSG00000166848, ENSG00000167807, ENSG00000168852, ENSG00000169084, ENSG00000170409, ENSG00000170919, ENSG00000171714, ENSG00000173366, ENSG00000176912, ENSG00000177337, ENSG00000179101, ENSG00000180071, ENSG00000181135, ENSG00000181222, ENSG00000185168, ENSG00000186301, ENSG00000186704, ENSG00000186854, ENSG00000188002,
ENSG00000188223, ENSG00000196741, ENSG00000196826, ENSG00000196951, ENSG00000197182, ENSG00000197912, ENSG00000198948, ENSG00000200084, ENSG00000202093, ENSG00000202360, ENSG00000203321, ENSG00000203441, ENSG00000203497, ENSG00000203546, ENSG00000203706, ENSG00000203761, ENSG00000203804, ENSG00000204055, ENSG00000204060, ENSG00000204685, ENSG00000204791, ENSG00000204860, ENSG00000205464, ENSG00000205534, ENSG00000205622,
ENSG00000206828, ENSG00000213228, ENSG00000213888, ENSG00000214369, ENSG00000214999, ENSG00000215006, ENSG00000215154, ENSG00000215440, ENSG00000215790, ENSG00000215878, ENSG00000216621, ENSG00000217897, ENSG00000218537, ENSG00000219784, ENSG00000219891, ENSG00000219993, ENSG00000220347, ENSG00000223478, ENSG00000223768, ENSG00000224043, ENSG00000224066, ENSG00000224311, ENSG00000224467, ENSG00000224505, ENSG00000224616,
ENSG00000224647, ENSG00000224786, ENSG00000224888, ENSG00000224897, ENSG00000225264, ENSG00000225302, ENSG00000225407, ENSG00000225511, ENSG00000225914, ENSG00000225969, ENSG00000225975, ENSG00000226200, ENSG00000226239, ENSG00000226352, ENSG00000226659, ENSG00000226803, ENSG00000226856, ENSG00000226881, ENSG00000226944, ENSG00000227036, ENSG00000227245, ENSG00000227398, ENSG00000227492, ENSG00000227540, ENSG00000227634,
ENSG00000227671, ENSG00000227775, ENSG00000227959, ENSG00000228015, ENSG00000228065, ENSG00000228265, ENSG00000228323, ENSG00000228327, ENSG00000228350, ENSG00000228393, ENSG00000228624, ENSG00000228638, ENSG00000228782, ENSG00000228791, ENSG00000228917, ENSG00000229299, ENSG00000229421, ENSG00000229519, ENSG00000229947, ENSG00000229970, ENSG00000230021, ENSG00000230061, ENSG00000230091, ENSG00000230185, ENSG00000230337,
ENSG00000230500, ENSG00000230530, ENSG00000230558, ENSG00000230618, ENSG00000230731, ENSG00000230914, ENSG00000230955, ENSG00000231154, ENSG00000231160, ENSG00000231441, ENSG00000231468, ENSG00000231802, ENSG00000231840, ENSG00000232065, ENSG00000232098, ENSG00000232104, ENSG00000232218, ENSG00000232298, ENSG00000232600, ENSG00000232912, ENSG00000233058, ENSG00000233246, ENSG00000233352, ENSG00000233483, ENSG00000233547,
ENSG00000233672, ENSG00000233695, ENSG00000233937, ENSG00000234279, ENSG00000234477, ENSG00000234494, ENSG00000234509, ENSG00000234678, ENSG00000234699, ENSG00000234709, ENSG00000234771, ENSG00000235035, ENSG00000235042, ENSG00000235079, ENSG00000235159, ENSG00000235214, ENSG00000235298, ENSG00000235910, ENSG00000236021, ENSG00000236255, ENSG00000236269, ENSG00000236327, ENSG00000236519, ENSG00000236940, ENSG00000237054,
ENSG00000237126, ENSG00000237279, ENSG00000237753, ENSG00000237786, ENSG00000237945, ENSG00000238045, ENSG00000238123, ENSG00000239486, ENSG00000239523, ENSG00000239911, ENSG00000239944, ENSG00000239969, ENSG00000240006, ENSG00000241350, ENSG00000242073, ENSG00000242242, ENSG00000242337, ENSG00000242531, ENSG00000242602, ENSG00000243024, ENSG00000244086, ENSG00000244239, ENSG00000244479, ENSG00000244513, ENSG00000244619,
ENSG00000244879, ENSG00000245059, ENSG00000245261, ENSG00000245281, ENSG00000245322, ENSG00000245385, ENSG00000245552, ENSG00000245904, ENSG00000246263, ENSG00000246560, ENSG00000246575, ENSG00000246982, ENSG00000247324, ENSG00000247844, ENSG00000248015, ENSG00000248121, ENSG00000248275, ENSG00000248821, ENSG00000248881, ENSG00000248925, ENSG00000248993, ENSG00000248996, ENSG00000249116, ENSG00000249400, ENSG00000249494,
ENSG00000249593, ENSG00000249650, ENSG00000249673, ENSG00000249898, ENSG00000249967, ENSG00000250061, ENSG00000250091, ENSG00000250222, ENSG00000250264, ENSG00000250705, ENSG00000250966, ENSG00000251161, ENSG00000251209, ENSG00000251484, ENSG00000252211, ENSG00000253102, ENSG00000253173, ENSG00000253320, ENSG00000253395, ENSG00000253455, ENSG00000253549, ENSG00000253582, ENSG00000253603, ENSG00000253669, ENSG00000253677,
ENSG00000253695, ENSG00000253720, ENSG00000253930, ENSG00000254027, ENSG00000254286, ENSG00000254483, ENSG00000254678, ENSG00000254692, ENSG00000254699, ENSG00000254706, ENSG00000254732, ENSG00000254860, ENSG00000254929, ENSG00000255050, ENSG00000255054, ENSG00000255073, ENSG00000255121, ENSG00000255139, ENSG00000255145, ENSG00000255182, ENSG00000255198, ENSG00000255234, ENSG00000255236, ENSG00000255339, ENSG00000255508
